# PCGF2 (polycomb group ring finger 2)

Organism: Homo sapiens
Source: ChEA3, ARCHS4 co-expression library
Content: the 300 genes whose expression follows the factor's most closely across public RNA-seq samples

Co-expressed genes (300):
PTMS, SOX12, PPDPF, NLGN2, ATN1, SMARCA4, NT5DC2, SSBP3, PABPN1, ZNF618, MTA1, CBX1, PRR36, MARCKSL1, RCOR2, NAT14, CSNK1E, MEX3A, GLIS2, PRR12, NACC1, MIDN, MLLT1, PIK3R2, ZNF358,
RPL37, IGF2BP2, SEZ6L2, FAM171A2, LSM14B, EFS, MEX3D, SIX5, YWHAE, PDAP1, TEAD2, DLGAP4, FKBP10, B4GALNT4, TRAF4, ZNF219, B4GALT2, CTXN1, KDELR1, PTOV1, GOLGA2P7, SBK1, FOXP4, ADGRL1, BCAR1,
FSCN1, ANO8, DPYSL3, WIZ, MARK4, PTPN23, NCOR2, DPYSL4, MAP6, CDC42BPB, SOX2, CACNG7, ANKRD13B, KHDRBS1, TNPO2, DBN1, DAB2IP, GSK3A, TCAF1, NR2F6, RPS15AP38, AUTS2, SH3GL1, CAMSAP3, BAG6,
CBX2, FBRSL1, EPN1, SELENON, ADAMTS7, SMO, DAG1, HNRNPUL1, PRRC2B, FBXL19, FUS, ARVCF, HDGF, ZNF48, OBSL1, UBE2S, DYNLL2, PTPRF, PPP1R26, B2M, MEGF8, RAB11FIP3, HCLS1, CD53, ERF,
DVL3, GPC2, TRAF7, LLGL1, CDH24, PRRC2A, CNOT12, NHSL3, TEAD3, AP3D1, RPS20, DTX3, GRIN2D, SLC2A4RG, RPS24, FGFR1, NFATC4, CASKIN2, VANGL2, PLCG1, DHFR, PAK4, RNF187, RPL36A, NKAIN1,
LARP1, SALL2, CNIH2, ARHGAP39, ARHGDIB, TMEM132A, KPNB1, SREBF2, LAPTM5, JPT2, ABL1, ZNF512B, SCRIB, NXPH4, ELAVL3, SYNGAP1, GNB1, VAT1, HNRNPAB, CD276, NME4, NR2F2, ZNF629, PHF21B, AKT1S1,
SAMD1, HMGA1, LZTS2, GMFG, MBNL1, FZD2, DDR1, LHX2, LINGO1, TCF3, SSRP1, LCP2, WIPF1, IKZF1, ENTREP3, CACNA1H, RPL37A, RAC2, ZNF579, ZNF664, GNAS, CHD4, HLA-E, CDK16, DOCK2,
ZIC1, DDAH2, ANKRD11, RPL22L1, ZC3H7B, U2AF2, GDF11, TUBB2B, GPR153, BCL9L, PELP1, EPHB4, ILF3, LDOC1, PARVG, RBFOX2, PSMD3, DLG5, HES4, LCP1, BASP1, PLXNB1, UBQLN4, TCF7L1, HCFC1,
GPSM1, RCSD1, TRIM28, PRKCSH, LMNB2, NIPSNAP1, GOLM1, ERH, DOCK8, HNRNPD, TAF15, GDI1, DBNDD1, CARM1, UBA1, IGF2BP1, APC2, RPS17, BCL9, UBE2R2, MATCAP1, AFDN, GTF2IP1, NDN, MTCL2,
UCHL1, CBARP, NECTIN2, NALF2, VAV2, LRP3, TUBB, AGAP1, NFIC, NFE2L1, ZFAND3, HNRNPA0, APP, IGLON5, PATZ1, IER5L, ISYNA1, SCAF1, SAMD11, NR2F1, AGPAT1, ARHGAP30, CADM4, CELSR3, KCTD15,
MDK, CELF5, SLC6A8, PTPN6, GIPC1, BRSK2, PRICKLE4, SERPINH1, NXN, CBX8, MAGED4B, LAMA5, STRN4, NINL, TTYH3, CIZ1, FOXM1, BTBD2, UBE2M, SH3BP4, IRF2BPL, LENG9, SF3A2, LASP1, SAPCD2,
MT-ND3, RASSF5, ARHGAP35, ZNRF1, SREBF1, DAZAP1, MAGEF1, PIP4K2B, PTPRC, TBC1D16, FAM171A1, AHDC1, PTPRS, IL17RD, SYK, FGD1, SHC2, ANKRD52, OSTF1, RERE, YBX1, ATP6V0C, ELF1, PPP1R14B, ATXN2L
